Organism: Homo sapiens
Source: Harmonizome dataset COMPARTMENTS Curated Protein Localization Evidence Scores 2025
Set type: cellular component
Association: protein-cellular component associations by integrating evidence from manual literature curation
Measurement: association by literature curation

Genes (1000):
ITGA8, CPEB2, DLGAP2, PTPN14, HOXA10, MPDU1, LPCAT3, CCDC170, SGSM3, BTG1, LMBR1L, TUNAR, SUGCT, ZPBP, SLC17A6, SLC17A3, FUBP3, SORBS2, FKBP10, PLA2G3, MAP10, CLEC18A, CLEC18B, WNT2, PPP1R21,
MPHOSPH9, GAS2L1, GAS2L2, HLA-DMB, AOC2, IL26, ADCY2, KCNA3, BCL9, BCL2, CLMP, SERPINB2, ELP6, KLHDC1, SPATA16, HFE, CITED1, SRCIN1, GLIPR2, POU4F3, RASA4, ABLIM2, DAOA, SLC35F1, MAGEL2,
INMT, ZNF655, MARK1, TPD52L2, USP9X, ZFP42, SLC25A36, PCID2, LGALS13, PBLD, NMI, CFAP126, RIBC2, RFFL, ZFHX3, SPRR4, TRIM2, TRIM7, NUP62, SKIL, THRA, PXYLP1, CD247, RGS1, FAT1,
PLCD1, HSD11B1, SMARCC1, SLC38A7, OCA2, NCOA4, CDIP1, ERH, DND1, BTG3, ATP10A, ATP10D, CTSO, CTSE, INCA1, GPR61, NT5C1A, SCD5, PEX11G, PRSS33, PRSS37, TP63, WDR91, UBAC2, GSTA4,
FCRLA, FCRLB, LRRC9, WNK3, PLD3, SCO1, TSLIG3B, SMIM14, RUSC2, TPPP2, TDP2, FAM91A1, RBM27, RBM25, RBM22, RBM20, EPHA5, ZFYVE21, PLCL2, SLC37A1, CASD1, HNRNPL, ABCB1, ABCB7, ABCB9,
GADD45A, GADD45B, GADD45G, STIM2, CAMLG, PTPN23, SERPINI1, FANK1, SAMD5, FAM111A, XBP1, PEF1, ILDR1, HDGF, SLC75A1, SLC31A1, SLC31A2, EGR1, KIF16B, DCDC2C, SFRP1, SFRP4, LACRT, AADAC, RNF125,
RNF122, PATE4, SHARPIN, LIN7C, ALKBH8, TEKT1, TEKT2, TEKT4, SAFB2, COMT, ZDHHC22, CLEC18C, SERPINA5, FOXRED2, ANP32B, ANP32A, RASGRP2, ZNF425, XK, CRHR1, TECPR1, ENTPD2, TNFRSF10A, XRRA1, TRIM52,
NUS1, MAB21L2, HSD17B2, TNFRSF25, HTN1, CLEC4M, CASP8AP2, PAGE4, PGK1, TDP1, CPA4, BAIAP2L1, HNRNPC, CYP4F22, COX19, AGGF1, EEA1, YRDC, SDF2L1, CDK11A, SLC52A3, HPN, TMEM68, HOOK1, BPIFB3,
RNASE12, TMEM67, MCTS1, VPS25, MAP3K10, RARB, DNAJC12, DUOX1, RAB22A, SALL4, SALL1, MFHAS1, LEPROT, UBE3B, UBE3D, CNKSR1, ZBED4, TTI1, PKHD1L1, LAPTM4A, LAPTM4B, MAPKBP1, AQP5, LZTR1, GLRX2,
PIH1D1, S100A13, S100A14, PHYHIP, KLHL1, BSCL2, SYNE2, UBL5, GPR15, HDAC1, HDAC2, HDAC9, HDAC8, CMC2, CRNN, SYNM, ZBP1, RBFOX1, PTTG1IP, FAM8A1, RGS10, PLAA, ZC3H14, CT55, ERICH3,
CNTF, CLIC4, CLIC5, NSUN2, PCTP, CSNK1G3, EFHC2, DAZ1, ALPK1, GLYATL2, ACRV1, SULF2, NPAT, ENDOV, ENDOU, FLVCR2, CGRRF1, TMCC2, TMCC3, DUSP28, DUSP21, CABP7, FBXO38, SLC25A52, SLC25A51,
SSUH2, TTBK2, DFFB, G0S2, LAGE3, TRMT2B, CAV3, MPC1L, JMJD8, ZNHIT3, SMIM22, HTR2B, TBPL2, ERMN, NHERF1, DTWD2, LMTK2, ABHD17A, TM9SF4, KCNC3, ARIH2, UGT3A1, TRDMT1, FAM174B, HSPB7,
BOLL, TSPAN32, RAB39B, TMEM59, PRSS57, PRSS50, ARL16, CDO1, ZFP64, RUFY4, EIF4ENIF1, GSAP, BAG3, KANK2, KANK1, MAPK15, FZD7, SLC27A5, ALOX5AP, ACKR1, ACKR3, NIFK, PAQR4, SIL1, DAND5,
LDAH, EPDR1, SLC30A10, DDX39B, MT1E, MT1F, MMP2, IRF2BP2, CYP4Z1, RHBDF1, SLC5A5, PIN4, IGHMBP2, LOC102724428, VCAM1, GPBAR1, KCNJ18, TMX4, TMX1, DAZAP2, GEMIN7, APOL2, LCP2, CIAO1, TRPM4,
TRPM1, PARP1, ZBED6, MAPK8IP1, ANKRD9, RCC1, DUOXA1, KCNH1, CHAF1B, HLA-DMA, PTPN9, AKAP8L, ENKD1, FOXO3, HTR4, CCNY, CCNO, CD302, PIF1, HMGB2, GEMIN6, GEMIN5, MCRS1, TGM4, TGM6,
MKKS, DNAJB5, NENF, CNST, VPS37B, HTN3, BAMBI, ATXN7L3B, VPS36, KCNK16, KCNK12, MMACHC, GPRC5C, ALG11, BANF2, SAYSD1, DENR, GATC, DNAH9, TNMD, CLN5, CLN8, SETD1A, SETD1B, LANCL2,
SCTR, C2CD2L, PRCD, ZNF396, ARL4D, DMWD, ASCL2, ZFP36, SLC25A25, POFUT1, SNX13, MAP4K4, PPIP5K2, CLEC2D, XPO7, SESN3, SLIT3, NFE2, EYA1, RCN3, NCS1, PRPF19, METTL16, METTL15, GRM4,
GRM6, GRM7, TWIST2, DCTPP1, DHRS7, TPR, HRK, SNAI2, TOR2A, SET, PRKX, MARVELD2, SETD3, SETD4, DZIP3, DZIP1, CTDNEP1, TMEM167B, TMEM167A, FAM161B, STYXL1, TOP2B, TOP2A, DGKH, TXNDC17,
TXNDC16, CNDP1, ENC1, BLOC1S5, RHEB, EMC3, EMC2, EMC7, EMC6, EMC4, AARS2, SIMC1, CLCF1, SSH1, DHX33, ATRAID, RBM33, RBM38, TP53INP2, CFAP53, TMEM39A, SLC22A4, PRDM1, ZC4H2, DERL2,
DERL3, INTS2, INTS7, FAM181A, FAM110C, SNTG1, SPACA7, DNAH3, CLEC16A, SCAP, SPPL2B, UGCG, ATP1A3, ATP1A2, TMC8, ASGR2, API5, PBX1, UTRN, RNF130, MRC1, GID8, MYO1A, EVI5, MTURN,
CHD4, TTC4, PRDM11, MPL, QRSL1, PMVK, CMTR2, SLC37A4, MMP27, CRYGC, PLEKHM1, UBE2B, MFAP3L, SETSIP, RNF4, MISP, ACTR5, TMEM127, TCP11, KLHL24, PLK5, DPPA3, PFDN4, DTNB, PRSS36,
HMGN2, TNFAIP8, CPSF7, CPSF6, HEPACAM2, TBC1D8B, ZNF354C, ROMO1, AOX1, KCNIP1, RPS6KA5, METTL2B, METTL23, RABGAP1L, TGFBR1, TOR1B, PER3, KAT8, CAMK1D, TLK2, SDF2, CTNNAL1, MDFIC, GUCY2D, CNFN,
KATNA1, FGFR2, FGFR1, PTGFR, PDE3A, ANKRD17, MNS1, SLC26A11, BRINP1, F8A1, F8A3, LMBR1, RFTN1, SLC39A9, RET, TMEM63B, CYLD, KCNRG, FAM184A, GIMAP6, RITA1, CORO1B, CORO1C, NPRL3, SIRT6,
SIRT4, FSD1, CARTPT, GYPC, TNFSF12, LBR, RPE65, SNX8, GABRA2, SLC30A1, EML3, DRAM1, APEX1, ESRRA, MACF1, LILRB1, DPYD, PRX, ESX1, PLCH1, CFAP20, CACNA1A, HIF1A, PJA2, TMEM198,
RNF43, FOXR1, FFAR4, RAP2A, CCDC146, GPR137C, GPR137B, LMO3, TMEM174, TMEM100, CCL3, SKOR2, PHB2, GSKIP, KATNAL2, VSTM2L, COLGALT1, DUSP12, CCDC62, PDZD8, PDZD11, CABLES1, DSTYK, MICALL1, SYNJ2BP,
TRPC6, TRPC4, TNFSF14, NOD1, TPD52, EMC10, CASP7, SOX13, PDLIM1, ZDHHC1, TNK1, CDC123, QKI, TM4SF5, IER5, IER2, PKP2, MBLAC1, ECSCR, SLC35G1, TMTC4, TMTC3, ATE1, WTIP, MAGEA1,
TRIM13, TRIM14, PPP1R9B, EPS8L3, LACC1, TXNDC8, PRMT7, CD209, RBPJ, PRICKLE3, SPINK5, SPINK2, TMEM120A, MOCS3, TANGO2, DYRK1A, KITLG, LRRTM1, ALOX15, ALOX12, ADCK2, DNER, IFITM3, CUTA, SLC26A9,
TRIP4, LRRC8E, LRRC8D, LRRC8B, IYD, AKAP14, USP21, LCE1D, JTB, MYO3A, NUAK1, MERTK, CARD10, ZCCHC3, CEMP1, NAA60, RAP1GDS1, MYBPHL, P3H4, INHBB, MAL2, SLC2A4RG, ENPP7, CRYAB, RNF11,
HMGCLL1, TPRN, SIX1, GGCT, TMEM14A, TMEM147, RTKN2, SRPX2, NDRG3, SRSF1, CISD3, PIGB, PIGV, PIGY, AKAP7, PET117, RNF152, SLC22A14, FRMD6, GMEB1, KRTDAP, MICAL1, ACTRT1, CPNE7, DNMT3A,
SNRPF, SNRPE, SPSB2, EFHB, CTBS, IFITM2, LIPG, MIER1, TMEM9B, KLHL31, PEX3, REG4, RPS19, PUSL1, SVEP1, PTPRE, PTPRM, WDR37, CACNA1G, TNFSF13B, STAC, PANX1, TRIM63, RAB15, FGFRL1,
TNFRSF1A, MAD2L1BP, DIS3L2, VIM, WNT11, AKR1D1, DAO, SLC50A1, ERI1, RAB11FIP4, AXDND1, UNK, MEOX2, LRRC8C, DOLK, PTP4A1, TOR3A, VASH1, CACNA1S, DEPTOR, UGT2B28, PRSS16, PRKCI, SGSM2, MUL1,
OXR1, F8A2, TLR1, TLR6, BCL10, LEF1, NAA38, PDE1B, SLC45A2, RANBP3, TMEM9, PODXL, APOBEC1, ESR2, EARS2, HNRNPA2B1, PRR11, ADGRB1, OSCP1, MYOT, TMEM41B, EAPP, RASAL1, STK25, GKN1,
MTSS1, APOLD1, CYP4V2, AASDHPPT, NR0B2, NR0B1, THOC1, YTHDF3, YTHDF1, MTMR11, MON1B, SCART1, RBM45, RBM47, GINS1, EXPH5, CREBRF, PPP2CA, ABHD11, ABHD12, OPN5, OPN3, PGRMC2, ARHGAP10, DDTL,
SETX, DDX18, VWCE, ARFIP1, NCLN, GPR137, GPR85, DPY19L3, SLC35A5, ABCB10, MMD2, METTL8, METTL9, METTL4, METTL6, PYROXD1, STYX, TTC7B, DYNAP, ANKRD13D, ANKRD13A, PROM1, SLC41A3, DUSP18, STRN3,
SDR16C5, AIMP2, FAM47E-STBD1, ANKRA2, MYC, TMEM170A, TBC1D7, LSM12, ABCA8, TAF15, TEP1, SH3BP4, SH3BP1, AATF, MFSD8, SCAMP5, SERAC1, THBS2, THBS3, FCMR, RAB34, TMEM260, TOP1, RDH5, CYP4F2,
NUTF2, SEPHS1, PAPOLA, ZPR1, ADRB1, TRIM37, FPGT-TNNI3K, ANO9, ANO7, APOBEC3D, SLC1A5, NOMO2, BRAT1, ELOVL4, RD3, MTF2, KCNQ5, KIR2DL4, SPIB, ACER2, ACER3, ZG16, LDB3, PLEKHA2, PITHD1,
TBC1D24, NADK, PUS10, WDR83OS, PANK3, YAP1, NTS, ST6GALNAC1, KIF13B, ROPN1B, USP7, ALDOB, ZNF70, RIPOR1, PUM3, MACO1, ERBIN, NOP53, KIFBP, MMUT, GFUS, INTS13, BUD23, PRXL2A, NRDC,
MCRIP1, EIPR1, ETFRF1, KIRREL1, GPAT3, RELCH, NBDY, CARMIL2, RTRAF, GRAMD2B, CIAO3, KHDC4, RIPOR2, ARMH3, CFAP65, CAVIN1, SELENON, SLC49A4, CASTOR2, ENTR1, PLPP3, NAA80, SELENOW, ANTKMT, PLPP2,
SMIM26, RXYLT1, PHETA1, DIPK2A, KAT14, OTULINL, DENND10, PGAP4, TENT5C, STIMATE, TMEM35A, LDAF1, G6PC1, LARGE1, BLTP3B, INKA1, CFAP77, CARMIL3, POU2AF3, SLC66A1, CFAP210, FHIP1B, BLTP3A, CASTOR1, MARCHF9,
SCAND3, NDUFAF8, CFAP161, FMC1-LUC7L2, PLPP5, TEX44, GARIN4, DNAAF6, EZHIP, NLRP2B, TMEM238L, SPAAR, SMIM45, MARCHF4, SMIM30, SRARP, CIMAP1D, AFG2A, NHERF4, SLC39A13-AS1, WHR1, VMA22, CIMIP2C, CFAP144, CIMIP2B

Gene set: Cytoplasm
All of the contents of a cell excluding the plasma membrane and nucleus, but including other subcellular structures. (Gene Ontology, GO_0005737)
Link: http://amigo.geneontology.org/amigo/term/GO:0005737
